Organism: Candida albicans SC5314
Source: Gene Ontology annotations
Aspect: molecular function
Evidence codes: IDA direct assay; IMP mutant phenotype

Genes annotated directly (6):
- HAP43 (Hap43p): enables, IDA PMID:37227051
- NRG1 (Nrg1p): enables, IMP PMID:36847358
- RFX1 (Rfx1p): enables, IDA PMID:38183361; IMP PMID:38183361
- RFX2 (Rfx2p): enables, IMP PMID:37811798
- RME1 (Rme1p): enables, IMP PMID:39078139
- TUP1 (chromatin-silencing transcriptional regulator): enables, IMP PMID:36847358

Further genes annotated to more specific terms (3):
- CUP9 (transcription factor CUP9)
- ZCF21 (Zcf21p)
- ZCF8 (Zcf8p)

GO term: DNA-binding transcription repressor activity
A DNA-binding transcription factor activity that represses or decreases the transcription of specific gene sets.
Identifier: GO:0001217
Parent terms: is a DNA-binding transcription factor activity
Child terms with annotated genes: DNA-binding transcription repressor activity, RNA polymerase II-specific (3)
